hypertrophic cardiomyopathy 11
Rattus norvegicus, Alliance of Genome Resources disease annotations

A familial hypertrophic cardiomyopathy that has material basis in heterozygous mutation in the ACTC1 gene on chromosome 15q14.

Identifier: DOID:0110317
Synonyms: cardiomyopathy familial hypertrophic 11; CMH11
Parent terms: is a familial hypertrophic cardiomyopathy
Evidence codes: IEA electronic annotation

Associated genes (7):
- Actc1 (actin, alpha, cardiac muscle 1): implicated via orthology, IEA based on ACTC1 (Hsa)
- LOC102552318 (actin-like): implicated via orthology, IEA based on Act57B (Dme), Act88F (Dme)
- Actg1 (actin, gamma 1): implicated via orthology, IEA based on Act57B (Dme), Act88F (Dme)
- Acta1 (actin, alpha 1, skeletal muscle): implicated via orthology, IEA based on Act57B (Dme), Act88F (Dme)
- Actb (actin, beta): implicated via orthology, IEA based on Act57B (Dme), Act88F (Dme)
- Actbl2 (actin, beta-like 2): implicated via orthology, IEA based on Act57B (Dme)
- Actg1l1 (actin, gamma 1 like 1): implicated via orthology, IEA based on Act57B (Dme), Act88F (Dme)
